Memory T(Tm) cell, Tonsil
Homo sapiens, CellMarker 2.0

Papers: CXCR5 + CD8 + T cells are a distinct functional subset with an antitumor activity. Leukemia 2019 (PMID 31028278)
Tissue: Tonsil
Condition: normal

Marker genes (3):
- CD27 (CD27 molecule): experiment (PMID 31028278)
- CD28 (CD28 molecule): experiment (PMID 31028278)
- ITGAE (integrin subunit alpha E): reported as CD103; experiment (PMID 31028278)
